Organism: Mus musculus
Source: MSigDB 2026.2.Mm, GO molecular function

Members (29):
Adrm1 Adrm1b Aim2 Aph1a Aph1b Aph1c Bad Elp2 Furin Hspd1 Lgmn Malt1 Men1 Ncstn Nlrc4 Nlrp1a Nlrp1b Nlrp3 Nrdc Psenen Psmd14 Psme1 Psme2 Psme3 Pycard
Rock2 Sfrp2 Timm50 Vsir

Gene set: GOMF_ENDOPEPTIDASE_ACTIVATOR_ACTIVITY
endopeptidase activator activity
Exact source: GO:0061133
